CI-1040
Homo sapiens, DSigDB

Evidence: PubChem bioassay activity

Targets (6):
- PPARD (peroxisome proliferator activated receptor delta)
- NR3C1 (nuclear receptor subfamily 3 group C member 1): Potency 10.6822 uM
- PPARG (peroxisome proliferator activated receptor gamma)
- TDP1 (tyrosyl-DNA phosphodiesterase 1): Potency 14.9631 uM
- ESR1 (estrogen receptor 1): Potency 3.7902 uM; Ratio Potency (uM) 17.5925 uM
- NR1H4 (nuclear receptor subfamily 1 group H member 4)
